Therapeutic Target Database, clinical trial target

Drugs by highest clinical status
Phase 1: M3258
Patented: PMID29865878-Compound-58 (inhibitor); PMID29865878-Compound-61 (inhibitor); PMID29865878-Compound-59 (inhibitor); PMID29865878-Compound-64 (inhibitor); PMID29865878-Compound-57 (inhibitor); PMID29865878-Compound-63 (inhibitor); PMID29865878-Compound-62 (inhibitor); Peptide analog 27 (inhibitor); Peptide analog 28 (inhibitor); Peptide analog 34 (inhibitor); Peptide analog 33 (inhibitor); Peptide analog 31 (inhibitor); PMID29865878-Compound-44 (inhibitor); PMID29865878-Compound-43 (inhibitor); Peptide analog 13 (inhibitor); Dipeptide analog 1 (inhibitor); Peptide analog 25 (inhibitor); Peptide analog 11 (inhibitor); Peptide analog 17 (inhibitor); PMID29865878-Compound-8 (inhibitor); Peptide analog 19 (inhibitor); PMID29865878-Compound-53 (inhibitor); PMID29865878-Compound-55 (inhibitor); PMID29865878-Compound-46 (inhibitor); PMID29865878-Compound-48 (inhibitor); PMID29865878-Compound-51 (inhibitor); PMID29865878-Compound-49 (inhibitor); Peptide analog 41 (inhibitor); Peptide analog 21 (inhibitor); Peptide analog 23 (inhibitor)
Investigative: HT1042 (inhibitor)

Function: The proteasome has an ATP-dependent proteolytic activity. This subunit is involved in antigen processing to generate class I binding peptides. Replacement of PSMB5 by PSMB8 increases the capacity of the immunoproteasome to cleave model peptides after hydrophobic and basic residues. Acts as a major component of interferon gamma-induced sensitivity. Plays a key role in apoptosis via the degradation of the apoptotic inhibitor MCL1. May be involved in the inflammatory response pathway. In cancer cells, substitution of isoform 1 (E2) by isoform 2 (E1) results in immunoproteasome deficiency. Required for the differentiation of preadipocytes into adipocytes. The proteasome is a multicatalytic proteinase complex which is characterized by its ability to cleave peptides with Arg, Phe, Tyr, Leu, and Glu adjacent to the leaving group at neutral or slightly basic pH.
EC number: EC 3.4.25.1
Class: Peptidase
Synonyms: Y2; Really interesting new gene 10 protein; RING10; Proteasome subunit beta-5i; Proteasome subunit beta type-8; Proteasome component C13; PSMB5i; Multicatalytic endopeptidase complex subunit C13; Macropain subunit C13; Low molecular mass protein 7; LMP7
Gene: PSMB8
Target: Proteasome beta-8 (PS beta-8)
